Organism: Homo sapiens
Source: TFLink, small- and large-scale evidence (part 1 of 2)

Targets (6952):
AAAS, AADAT, AAMDC, AANAT, AARS1, AARS2, AARSD1, AASDHPPT, AATF, ABAT, ABCA2, ABCA3, ABCA4, ABCA7, ABCB1, ABCB10, ABCB6, ABCB7, ABCB8, ABCB9, ABCC1, ABCC10, ABCC12, ABCC3, ABCC5,
ABCD1, ABCD3, ABCD4, ABCE1, ABCF3, ABCG2, ABHD10, ABHD11, ABHD12, ABHD13, ABHD14A, ABHD14A-ACY1, ABHD14B, ABHD15, ABHD18, ABHD6, ABI1, ABI2, ABI3, ABITRAM, ABL1, ABLIM2, ABLIM3, ABR, ABT1,
ABTB3, ACAD10, ACAD8, ACAD9, ACADVL, ACAP3, ACAT2, ACBD4, ACBD5, ACBD6, ACBD7, ACCS, ACD, ACE, ACER2, ACHE, ACLY, ACOT11, ACOT13, ACOT7, ACOX2, ACOXL, ACP1, ACP2, ACP3,
ACSF3, ACSL1, ACSL4, ACSL5, ACSM1, ACSM5, ACSS2, ACTB, ACTL6A, ACTL8, ACTN2, ACTN3, ACTN4, ACTR1A, ACTR1B, ACTR3, ACTR6, ACTR8, ACVR1C, ACVR2A, ACY1, ACY3, ACYP1, ACYP2, ADAM10,
ADAM11, ADAM15, ADAM17, ADAM22, ADAM23, ADAMTS10, ADAMTS17, ADAMTS19, ADAMTS6, ADAMTS7, ADAMTS9, ADAMTSL5, ADAP1, ADAT2, ADCK5, ADCY4, ADCY7, ADD2, ADD3, ADGRA2, ADGRB2, ADGRB3, ADGRD1, ADGRE2, ADGRE5,
ADGRF3, ADGRG1, ADGRG3, ADGRG6, ADGRG7, ADGRL2, ADHFE1, ADIPOR2, ADIRF, ADISSP, ADM, ADNP, ADORA1, ADORA2A, ADORA2B, ADPGK, ADPRM, ADPRS, ADRA1B, ADRA1D, ADRA2A, ADRA2B, ADRM1, ADSL, ADSS1,
ADSS2, ADTRP, AFAP1, AFDN, AFF1, AFG2B, AFMID, AFTPH, AGAP2, AGAP3, AGBL3, AGFG1, AGFG2, AGGF1, AGO1, AGO2, AGPAT5, AGR2, AGRN, AHCY, AHCYL1, AHCYL2, AHNAK, AHRR, AHSA1,
AIDA, AIFM1, AIG1, AIMP1, AIMP2, AIPL1, AIRIM, AJM1, AJUBA, AK2, AK3, AK4, AK5, AK9, AKAP1, AKAP17A, AKAP19, AKAP7, AKAP8L, AKIP1, AKIRIN2, AKR1B1, AKR1C2, AKT1, AKT2,
AKTIP, ALAD, ALAS1, ALCAM, ALDH1A2, ALDH1L1, ALDH3A1, ALDH3A2, ALDH3B1, ALDH3B2, ALDH5A1, ALDH7A1, ALDOA, ALG1, ALG10, ALG10B, ALG13, ALG2, ALG3, ALG5, ALG6, ALG8, ALG9, ALKBH2, ALKBH3,
ALKBH5, ALMS1, ALOX12B, ALOX15, ALOX5, ALOXE3, ALPL, ALYREF, AMACR, AMDHD1, AMFR, AMIGO2, AMMECR1L, AMN1, AMOTL2, AMPD1, AMPD2, AMPD3, AMT, AMZ2, ANAPC10, ANAPC11, ANAPC13, ANAPC15, ANAPC16,
ANAPC2, ANAPC5, ANAPC7, ANGEL2, ANGPT1, ANGPTL4, ANK2, ANK3, ANKAR, ANKFN1, ANKH, ANKHD1, ANKHD1-EIF4EBP3, ANKLE2, ANKRA2, ANKRD10, ANKRD11, ANKRD12, ANKRD13C, ANKRD13D, ANKRD18A, ANKRD18B, ANKRD2, ANKRD20A3P, ANKRD20A4P,
ANKRD23, ANKRD24, ANKRD26, ANKRD28, ANKRD29, ANKRD31, ANKRD33, ANKRD36, ANKRD36B, ANKRD39, ANKRD40, ANKRD42, ANKRD44, ANKRD46, ANKRD52, ANKRD53, ANKRD6, ANKRD62, ANKS1B, ANKS6, ANKUB1, ANO3, ANO5, ANO6, ANO7,
ANP32B, ANP32E, ANPEP, ANTKMT, ANTXR1, ANTXR2, ANXA11, ANXA2, ANXA2R, ANXA4, ANXA7, AOX1, AP1G1, AP1G2, AP1M1, AP1M2, AP2A1, AP2A2, AP3B1, AP3B2, AP3D1, AP3M1, AP3M2, AP3S1, AP3S2,
AP4B1, AP4E1, AP5M1, AP5S1, APAF1, APBA1, APBA2, APBA3, APBB2, APBB3, APC, APC2, APEH, API5, APIP, APLF, APLN, APMAP, APOBEC3B, APOBEC3C, APOBEC3D, APOBEC3H, APOC2, APOC3, APOD,
APOE, APOL2, APOLD1, APOM, APOO, APP, APPBP2, APRT, AQP3, AQP6, AQP7, AQR, ARAF, ARAP1, ARAP2, ARAP3, ARB2A, ARF1, ARF4, ARF5, ARFGAP2, ARFIP1, ARFRP1, ARG2, ARHGAP1,
ARHGAP12, ARHGAP21, ARHGAP22, ARHGAP23, ARHGAP24, ARHGAP25, ARHGAP26, ARHGAP27, ARHGAP28, ARHGAP29, ARHGAP4, ARHGAP40, ARHGAP45, ARHGAP9, ARHGDIA, ARHGDIB, ARHGDIG, ARHGEF1, ARHGEF12, ARHGEF15, ARHGEF16, ARHGEF17, ARHGEF18, ARHGEF2, ARHGEF28,
ARHGEF3, ARHGEF33, ARHGEF37, ARHGEF39, ARHGEF7, ARID1A, ARID1B, ARID2, ARID3B, ARID4B, ARIH1, ARIH2, ARK2N, ARL1, ARL13B, ARL14EP, ARL14EPL, ARL2, ARL2-SNX15, ARL3, ARL4A, ARL5A, ARL5B, ARL6IP1, ARL8B,
ARMC12, ARMC2, ARMC5, ARMC6, ARMC7, ARMCX2, ARMCX5, ARMH3, ARPC1A, ARPC2, ARPC3, ARPC5, ARPC5L, ARPP19, ARRB1, ARRB2, ARRDC2, ARSA, ARSB, ARSG, ARSK, ARTN, ARV1, ASAP2, ASB13,
ASB5, ASB6, ASB7, ASB8, ASB9, ASCC1, ASCC3, ASDURF, ASF1A, ASF1B, ASGR1, ASIC1, ASIC4, ASL, ASMTL, ASNSD1, ASPHD1, ASPSCR1, ASRGL1, ASS1, ASTL, ASXL1, ASXL2, ASXL3, ATAD1,
ATAD2, ATAD2B, ATAD3B, ATAD5, ATAT1, ATCAY, ATF1, ATF4, ATF5, ATF6, ATF7-NPFF, ATF7IP, ATF7IP2, ATG101, ATG12, ATG16L1, ATG4B, ATG4C, ATG4D, ATG5, ATG7, ATG9B, ATL1, ATL2, ATM,
ATMIN, ATN1, ATOH8, ATOSA, ATOSB, ATP10B, ATP11C, ATP13A3, ATP13A4, ATP13A5, ATP1B3, ATP2A2, ATP2A3, ATP2B4, ATP2C1, ATP4A, ATP5F1C, ATP5F1D, ATP5MC2, ATP5ME, ATP5MG, ATP5MJ, ATP5MK, ATP5PF, ATP5PO,
ATP6AP2, ATP6V0A1, ATP6V0A2, ATP6V0A4, ATP6V0B, ATP6V0C, ATP6V0D1, ATP6V0D2, ATP6V0E2, ATP6V1D, ATP6V1E2, ATP6V1F, ATP6V1G2, ATP6V1G2-DDX39B, ATP7A, ATP7B, ATP8B2, ATP8B3, ATP8B4, ATPAF2, ATPSCKMT, ATR, ATRN, ATRX, ATXN1,
ATXN2L, ATXN3, ATXN7, ATXN7L1, ATXN7L2, ATXN7L3, ATXN7L3B, AUNIP, AUP1, AURKA, AUTS2, AVPR1B, AXDND1, AXIN1, AXL, AZI2, AZIN1, B2M, B3GALNT2, B3GLCT, B3GNT5, B3GNT7, B4GALNT1, B4GALT2, B4GALT3,
B4GALT4, B4GALT6, B9D1, BAALC, BACE1, BACH1, BACH2, BAG1, BAG6, BAHCC1, BAHD1, BAIAP2, BAIAP2L1, BAIAP3, BAK1, BAMBI, BANF1, BANP, BAP18, BARHL1, BASP1, BATF2, BATF3, BAX, BAZ2A,
BAZ2B, BBS12, BBS2, BBS4, BBS9, BCAM, BCAP29, BCAP31, BCAR1, BCAS2, BCAS3, BCAS4, BCAT2, BCCIP, BCKDHA, BCKDK, BCL11B, BCL2, BCL2L1, BCL2L12, BCL2L13, BCL2L2, BCL6B, BCL7A, BCL7B,
BCL7C, BCL9, BCL9L, BCO2, BCOR, BCORL1, BCR, BCS1L, BDH2, BDNF, BEAN1, BECN1, BEND3, BEND6, BEST1, BHLHE40, BICD2, BICDL1, BICDL2, BICRA, BICRAL, BIK, BIN1, BIRC2, BIRC3,
BIRC7, BIVM, BLOC1S2, BLOC1S3, BLOC1S4, BLOC1S5, BLOC1S5-TXNDC5, BLTP1, BLTP2, BLTP3A, BLTP3B, BLVRA, BMF, BMP1, BMP7, BMS1, BNC2, BNIP1, BNIP3L, BOD1L1, BOLA3, BOLL, BORA, BORCS5, BORCS7,
BORCS7-ASMT, BORCS8, BPGM, BPHL, BPIFA2, BPTF, BRAP, BRAT1, BRCA2, BRD10, BRD2, BRD3, BRD4, BRD7, BRI3BP, BRINP2, BRK1, BRME1, BROX, BRPF1, BRPF3, BRSK1, BRSK2, BRWD1, BRWD3,
BSCL2, BSN, BTAF1, BTBD10, BTBD18, BTC, BTF3, BTG1, BTK, BTN2A1, BTN2A2, BUB1, BUB1B, BUB3, BUD13, BUD31, BYSL, BZW1, C10orf90, C11orf68, C11orf71, C11orf96, C12orf42, C12orf76, C14orf119,
C15orf40, C15orf61, C17orf113, C18orf32, C18orf54, C19orf12, C19orf38, C19orf47, C19orf48P, C1GALT1, C1GALT1C1, C1orf105, C1orf210, C1orf35, C1orf50, C1orf52, C1orf56, C1orf74, C1QBP, C1QL1, C1QL3, C1QL4, C1QTNF1, C1QTNF5, C1QTNF6,
C1QTNF8, C1R, C1RL, C1S, C20orf203, C20orf96, C22orf23, C2CD3, C2CD5, C2orf15, C2orf42, C2orf69, C3orf36, C3orf49, C3orf85, C4orf33, C4orf36, C4orf46, C5, C5AR1, C5orf15, C5orf22, C5orf24, C5orf47, C6orf136,
C6orf89, C7orf57, C8G, C8orf44, C9, CA1, CA11, CA13, CA2, CA8, CAAP1, CAB39, CAB39L, CABIN1, CABLES2, CABP1, CACFD1, CACHD1, CACNA1A, CACNA1D, CACNA1H, CACNA2D4, CACNB1, CACNB3, CACNG7,
CACTIN, CACUL1, CACYBP, CADPS2, CAGE1, CALB1, CALB2, CALCA, CALCB, CALCRL, CALHM5, CALM1, CALM2, CALM3, CALR, CALU, CAMK2B, CAMK2D, CAMKK2, CAMLG, CAMTA2, CAND1, CANT1, CANX, CAP1,
CAPN1, CAPN14, CAPN2, CAPN7, CAPNS1, CAPRIN2, CAPS2, CARD10, CARD19, CARD8, CARF, CARHSP1, CARINH, CARM1, CARMIL1, CARMIL2, CARNMT1, CARS2, CASC3, CASK, CASKIN2, CASP10, CASP2, CASP3, CASP4,
CASP6, CASP7, CASP9, CASTOR1, CASTOR2, CASTOR3P, CASZ1, CATIP, CATSPER4, CATSPERD, CATSPERG, CAV1, CBFA2T2, CBFA2T3, CBL, CBLC, CBLL1, CBLN2, CBLN3, CBR4, CBX2, CBX4, CBX5, CBX7, CBY1,
CC2D1A, CC2D1B, CC2D2A, CC2D2B, CCAR1, CCBE1, CCDC102B, CCDC106, CCDC110, CCDC12, CCDC124, CCDC125, CCDC127, CCDC138, CCDC142, CCDC144A, CCDC144NL, CCDC149, CCDC150, CCDC159, CCDC163, CCDC167, CCDC170, CCDC171, CCDC174,
CCDC175, CCDC177, CCDC178, CCDC184, CCDC192, CCDC194, CCDC196, CCDC24, CCDC3, CCDC33, CCDC39, CCDC42, CCDC47, CCDC57, CCDC59, CCDC6, CCDC62, CCDC66, CCDC7, CCDC77, CCDC81, CCDC83, CCDC85A, CCDC86, CCDC87,
CCDC88B, CCDC88C, CCDC90B, CCDC93, CCDC97, CCDC9B, CCER1, CCHCR1, CCKBR, CCL13, CCL16, CCL27, CCN1, CCN5, CCNB1, CCNB3, CCND1, CCND3, CCNDBP1, CCNF, CCNG2, CCNH, CCNI, CCNI2, CCNJL,
CCNL1, CCNQ, CCNT2, CCNY, CCR1, CCR3, CCR5, CCS, CCSAP, CCSER2, CCT3, CCT4, CCT5, CCT6A, CCT6B, CCT7, CCZ1, CCZ1B, CD101, CD109, CD164, CD19, CD22, CD24, CD247,
CD274, CD276, CD300LG, CD320, CD3D, CD3E, CD4, CD55, CD59, CD63, CD72, CD80, CD8A, CDAN1, CDC14A, CDC14B, CDC20, CDC25B, CDC34, CDC37, CDC42, CDC42BPB, CDC42BPG, CDC42EP4, CDC42SE1,
CDC6, CDC7, CDC73, CDCA2, CDCA3, CDCA4, CDCA8, CDH12, CDH17, CDH22, CDH23, CDH24, CDH26, CDH4, CDHR1, CDHR2, CDHR3, CDIN1, CDIPT, CDK11A, CDK12, CDK13, CDK14, CDK16, CDK17,
CDK18, CDK2AP1, CDK2AP2, CDK3, CDK4, CDK5, CDK5RAP2, CDK5RAP3, CDK6, CDK9, CDKAL1, CDKL1, CDKL4, CDKN1A, CDKN1B, CDKN1C, CDKN2D, CDKN3, CDNF, CDR2, CDS2, CDV3, CDYL, CEACAM1, CEACAM7,
CEBPA, CEBPB, CEBPD, CEBPZOS, CELA3B, CELF1, CELF3, CELF5, CEMIP, CEMIP2, CEMP1, CENATAC, CENPB, CENPBD1P, CENPI, CENPL, CENPN, CENPO, CENPS, CENPS-CORT, CENPT, CEP104, CEP120, CEP135, CEP152,
CEP162, CEP170, CEP192, CEP20, CEP250, CEP295, CEP57L1, CEP63, CEP70, CEP72, CEP78, CEP83, CEP85, CERCAM, CERS5, CERS6, CES3, CES5A, CFAP126, CFAP20, CFAP206, CFAP251, CFAP276, CFAP410, CFAP418,
CFAP46, CFAP52, CFAP54, CFAP58, CFAP61, CFAP65, CFAP68, CFAP69, CFAP74, CFAP97, CFDP1, CFL1, CFLAR, CGB1, CGB2, CGGBP1, CGN, CGRRF1, CHCHD1, CHCHD10, CHCHD4, CHCHD5, CHCHD6, CHCT1, CHD1,
CHD1L, CHD2, CHD4, CHD8, CHD9, CHDH, CHEK1, CHERP, CHFR, CHGB, CHIT1, CHLSN, CHMP1B, CHMP2A, CHMP2B, CHMP5, CHMP6, CHMP7, CHN2, CHODL, CHORDC1, CHP1, CHRNA2, CHRNA5, CHRNA7,
CHRNB1, CHRNE, CHST11, CHST12, CHST13, CHST7, CHTF18, CHTF8, CHTOP, CIAO3, CIAPIN1, CIB2, CIB4, CIC, CIDEB, CIITA, CILK1, CILP, CIMAP3, CIMIP2A, CIMIP2C, CIMIP5, CIMIP6, CIPC, CIRBP,
CISD1, CISD2, CIT, CITED2, CITED4, CIZ1, CKAP2, CKLF, CKLF-CMTM1, CKS1B, CKS2, CLASP1, CLASP2, CLCF1, CLCN2, CLCN3, CLCN7, CLDN1, CLDN14, CLDN16, CLDN23, CLDN34, CLDN4, CLDN6, CLEC12B,
CLEC16A, CLEC17A, CLEC2B, CLECL1, CLGN, CLIC4, CLIP1, CLK2, CLK3, CLN5, CLN6, CLN8, CLNS1A, CLOCK, CLPB, CLPS, CLPTM1, CLPTM1L, CLSTN2, CLSTN3, CLTA, CLTB, CLTCL1, CLU, CLUH,
CLUL1, CLVS1, CMC1, CMC2, CMPK2, CMSS1, CMTM3, CMTM4, CMTR2, CNBD2, CNBP, CNEP1R1, CNGB1, CNIH1, CNIH2, CNKSR1, CNKSR3, CNN2, CNN3, CNNM2, CNOT1, CNOT10, CNOT11, CNOT4, CNOT7,
CNOT8, CNOT9, CNPY1, CNPY2, CNPY4, CNR1, CNST, CNTD1, CNTN2, CNTN3, CNTNAP2, CNTROB, COA3, COASY, COBLL1, COG1, COG2, COG4, COG6, COG8, COIL, COL13A1, COL14A1, COL16A1, COL17A1,
COL1A1, COL20A1, COL22A1, COL23A1, COL27A1, COL6A2, COL8A2, COL9A2, COLGALT1, COLGALT2, COLQ, COMMD1, COMMD2, COMMD6, COMMD7, COMMD8, COMP, COMT, COMTD1, COP1, COPB2, COPE, COPG1, COPRS, COPS5,
COPS7A, COPS7B, COPS8, COPZ1, COPZ2, COQ10A, COQ10B, COQ2, COQ4, COQ6, COQ8A, COQ8B, COQ9, CORO1A, CORO1C, CORO2A, CORO6, CORO7, CORO7-PAM16, COX14, COX15, COX17, COX18, COX19, COX20,
COX6A1, COX6C, COX7A2L, COX7B, COX8C, COXFA4L3, CPA3, CPAMD8, CPEB2, CPEB4, CPED1, CPLANE2, CPLX2, CPNE1, CPNE3, CPNE4, CPNE5, CPNE7, CPNE8, CPOX, CPSF1, CPSF3, CPSF4L, CPSF7, CPT1B,
CPT1C, CPTP, CPVL, CR2, CRABP2, CRACD, CRACDL, CRB2, CRBN, CREB3, CREB3L1, CREB3L2, CREB3L4, CREB5, CREBBP, CREBZF, CREG2, CRELD1, CREM, CRHR1, CRHR2, CRIP1, CRIP3, CRIPAK, CRIPT,
CRKL, CRLF1, CRLF2, CRLF3, CRLS1, CRNKL1, CROCC, CRTAM, CRTC1, CRTC3, CRX, CRYBG1, CRYGS, CRYL1, CRYM, CRYZ, CS, CSAG1, CSDE1, CSF1, CSF3R, CSGALNACT1, CSH2, CSHL1, CSK,
CSMD1, CSMD3, CSNK1A1, CSNK1D, CSNK1E, CSNK1G1, CSNK2A1, CSNK2A2, CSNK2B, CSPP1, CST9, CSTF1, CT45A1, CT45A10, CT55, CT62, CTBP1, CTBP2, CTC1, CTCFL, CTDNEP1, CTDP1, CTDSPL, CTHRC1, CTNNA1,
CTNNA3, CTPS2, CTR9, CTSA, CTSB, CTSH, CTTN, CTTNBP2, CUEDC1, CUEDC2, CUL4A, CUL5, CUL9, CUTA, CUTC, CUX1, CUX2, CWC15, CWC27, CX3CL1, CXADR, CXCL12, CXCL2, CXCR5, CXorf38,
CXorf66, CXXC1, CXXC4, CXXC5, CYB561, CYB561D1, CYB561D2, CYB5A, CYB5D1, CYC1, CYCS, CYFIP2, CYP1B1, CYP20A1, CYP26A1, CYP2E1, CYP2R1, CYP4A11, CYP4F12, CYP4V2, CYP51A1, CYP7B1, CYREN, CYRIB, CYSRT1,
CYTH1, CYTH4, CZIB, DAAM1, DAAM2, DAB1, DAB2, DAD1, DAGLA, DAGLB, DALRD3, DAND5, DAP3, DAPK1, DAPK2, DARS2, DAXX, DAZAP1, DBF4, DBNDD1, DCAF1, DCAF10, DCAF11, DCAF12, DCAF17,
DCAF8, DCBLD2, DCC, DCDC2, DCLRE1B, DCP1A, DCP1B, DCPH1, DCTD, DCTN1, DCTN4, DCTN5, DCTPP1, DCUN1D2, DCUN1D3, DCUN1D4, DCXR, DDAH2, DDB2, DDN, DDOST, DDR1, DDR2, DDX10, DDX11,
DDX18, DDX21, DDX23, DDX25, DDX41, DDX42, DDX46, DDX47, DDX49, DDX5, DDX55, DDX56, DDX6, DEAF1, DECR1, DECR2, DEDD2, DEF6, DEF8, DEFB1, DEFB121, DEFB123, DEGS1, DEK, DENND1A,
DENND1C, DENND2B, DENND3, DENND4B, DENND5A, DENND6B, DENR, DEPDC5, DERPC, DESI1, DESI2, DET1, DFFB, DGAT1, DGAT2, DGCR8, DGKA, DGKD, DGKG, DGKQ, DGKZ, DGLUCY, DHDDS, DHODH, DHPS,
DHRS12, DHRS13, DHRS7, DHRS7B, DHX15, DHX16, DHX29, DHX30, DHX34, DHX8, DHX9, DIABLO, DIAPH1, DIDO1, DIO3, DIP2A, DIP2B, DIPK2A, DIRAS2, DIS3, DIS3L2, DISC1, DISP3, DIXDC1, DKC1,
DKFZp434P228, DKK1, DKKL1, DLC1, DLD, DLEU1, DLG3, DLG4, DLG5, DLGAP1, DLGAP4, DLL1, DLL3, DLL4, DLST, DLX6, DMAC2, DMAC2L, DMAP1, DMC1, DMKN, DMPK, DMTN, DMXL2, DNA2,
DNAAF1, DNAAF19, DNAAF3, DNAAF9, DNAH1, DNAH10, DNAH14, DNAH2, DNAH7, DNAI4, DNAJA2, DNAJA3, DNAJB1, DNAJB12, DNAJB13, DNAJB2, DNAJB4, DNAJB5, DNAJB6, DNAJB8, DNAJB9, DNAJC11, DNAJC12, DNAJC2, DNAJC28,
DNAJC5, DNAJC7, DNAJC8, DNAL1, DNASE1, DNASE2, DNER, DNLZ, DNM1, DNM1L, DNM2, DNMT1, DNMT3A, DNPH1, DNTTIP1, DNTTIP2, DOC2A, DOCK2, DOCK5, DOCK6, DOCK8, DOHH, DOK2, DONSON, DOP1A,
DORIP1, DOT1L, DPAGT1, DPCD, DPEP2NB, DPF1, DPF2, DPH7, DPP3, DPP7, DPP8, DPP9, DPY19L1, DPY30, DPYSL2, DPYSL3, DRAM1, DRAP1, DRC12, DRC2, DRC3, DRC4, DRD1, DRD3, DRG2,
DROSHA, DSC2, DSCAML1, DSE, DSG2, DSN1, DST, DTD1, DTD2, DTL, DTNA, DTNB, DTWD1, DTWD2, DTX1, DTX4, DUS4L, DUSP1, DUSP10, DUSP11, DUSP12, DUSP13B, DUSP16, DUSP18, DUSP23,
DUSP26, DUSP3, DUSP6, DUSP7, DVL1, DXO, DYM, DYNC1I2, DYNC1LI2, DYNC2H1, DYNC2I1, DYNC2I2, DYNC2LI1, DYNLL1, DYNLRB1, DYNLRB2, DYNLT1, DYNLT2B, DYRK1B, DYRK2, DYRK4, DYSF, DZANK1, E2F1, E2F3,
E2F4, E2F6, EARS2, EBAG9, EBF1, EBP, ECE1, ECE2, ECHDC2, ECI1, ECI2, ECT2, EDAR, EDC3, EDC4, EDEM2, EDF1, EDN1, EDN2, EDRF1, EED, EEF1A1, EEF1AKMT1, EEF1AKMT4, EEF1AKMT4-ECE2,
EEF1D, EEF2, EEF2K, EEF2KMT, EEIG2, EFCAB11, EFCAB12, EFCAB5, EFCAB7, EFEMP2, EFHB, EFHD1, EFL1, EFNA1, EFNA3, EFNA4, EFNA5, EFNB2, EFTUD2, EGFL8, EGLN2, EGLN3, EGR2, EGR3, EHBP1,
EHD1, EHD2, EHD3, EHF, EHMT1, EI24, EID1, EID2, EID2B, EIF1, EIF1AD, EIF1AX, EIF1B, EIF2AK1, EIF2AK3, EIF2AK4, EIF2B3, EIF2B4, EIF2B5, EIF2D, EIF2S1, EIF2S2, EIF2S3, EIF3A, EIF3D,
EIF3E, EIF3F, EIF3G, EIF3H, EIF3J, EIF3K, EIF4A2, EIF4A3, EIF4E, EIF4E2, EIF4E3, EIF4ENIF1, EIF4G3, EIF4H, EIF5A, EIF5B, ELAC2, ELAPOR1, ELAPOR2, ELAVL1, ELF2, ELF3, ELF4, ELFN1, ELK4,
ELL, ELL2, ELL3, ELMO1, ELMO3, ELMOD2, ELN, ELOA2, ELOF1, ELOVL1, ELOVL2, ELOVL6, ELOVL7, ELP1, ELP2, ELP3, ELP5, ELP6, EMC1, EMC10, EMC6, EML1, EML2, EML3, EML4,
EMSY, ENAH, ENC1, ENDOG, ENDOV, ENGASE, ENKD1, ENO1, ENOSF1, ENPP1, ENPP3, ENTPD2, ENTPD6, ENTPD7, EOGT, EOLA1, EOLA2, EOMES, EP400, EPB41L4B, EPC2, EPDR1, EPG5, EPHA1, EPHB1,
EPHB3, EPHB4, EPHB6, EPHX1, EPHX2, EPM2AIP1, EPN3, EPO, EPOR, EPPIN, EPRS1, EPS8L1, ERAP1, ERAS, ERBB3, ERBIN, ERC1, ERC2, ERCC1, ERCC4, ERCC5, ERCC6, ERFE, ERG28, ERGIC3,
ERI1, ERI2, ERLIN2, ERMAP, ERMN, ERMP1, ERP29, ESAM, ESCO1, ESF1, ESPL1, ESPN, ESPNL, ESR1, ESR2, ESRP1, ESRP2, ESRRA, ESS2, ESYT1, ESYT2, ETFB, ETFBKMT, ETFDH, ETNK1,
ETS2, ETV4, EVC2, EVI2A, EVL, EWSR1, EXD1, EXD2, EXD3, EXO1, EXOC3L1, EXOC3L4, EXOC5, EXOC6B, EXOC7, EXOC8, EXOG, EXOSC10, EXOSC2, EXOSC3, EXOSC4, EXOSC5, EXOSC6, EXOSC7, EXT2,
EXTL3, EYA3, EZH1, EZH2, F12, F13A1, F2R, F5, F8, FA2H, FAABTP, FAAP100, FAAP20, FAAP24, FABP1, FADD, FADS1, FADS2, FAF2, FAIM2, FAM107B, FAM110A, FAM111A, FAM114A2, FAM117A,
FAM117B, FAM120B, FAM131C, FAM133B, FAM13A, FAM156A, FAM161B, FAM162A, FAM167A, FAM171A2, FAM174A, FAM177B, FAM178B, FAM182B, FAM187A, FAM193B, FAM209A, FAM219B, FAM220A, FAM221A, FAM222A, FAM222B, FAM227A, FAM227B, FAM228B,
FAM229B, FAM234A, FAM234B, FAM241B, FAM24B, FAM32A, FAM3C, FAM43A, FAM50B, FAM53C, FAM76A, FAM78B, FAM89B, FANCA, FANCC, FANCI, FANCL, FAR1, FARP1, FAS, FASN, FASTKD3, FASTKD4, FASTKD5, FAT3,
FAU, FAXC, FBF1, FBL, FBRS, FBXL14, FBXL15, FBXL16, FBXL19, FBXL2, FBXL20, FBXL5, FBXL6, FBXL8, FBXL9P, FBXO15, FBXO16, FBXO17, FBXO2, FBXO24, FBXO25, FBXO30, FBXO31, FBXO33, FBXO34,
FBXO36, FBXO38, FBXO4, FBXO42, FBXO43, FBXO44, FBXO46, FBXO5, FBXO6, FBXO7, FBXO9, FBXW5, FBXW7, FCAMR, FCGRT, FCHO1, FCHO2, FCHSD2, FCRL2, FCSK, FDX2, FDXACB1, FEM1A, FEM1B, FER,
FERMT1, FERMT2, FEZ1, FEZ2, FGD4, FGD6, FGF13, FGF17, FGF18, FGF19, FGF22, FGF7, FGF8, FGF9, FGFBP2, FGFR1OP2, FGFR2, FGFR4, FHAD1, FHIP2A, FHL1, FHL2, FHOD3, FIBP, FIG4,
FIGN, FIGNL1, FIP1L1, FIS1, FITM2, FKBP10, FKBP11, FKBP15, FKBP1A, FKBP3, FKBP4, FKBP7, FKBP8, FKRP, FKSG49, FKSG62, FLAD1, FLI1, FLII, FLNA, FLNB, FLRT3, FLT3LG, FLVCR2, FLYWCH1,
FLYWCH2, FMC1, FMNL1, FMNL3, FMO4, FMO5, FMR1, FN3K, FNBP4, FNDC1, FNDC11, FNDC5, FNTB, FOCAD, FOSB, FOXA1, FOXA3, FOXD1, FOXJ3, FOXK2, FOXL1, FOXN2, FOXN3, FOXO3, FOXO4,
FOXP1, FOXP2, FOXS1, FPGS, FPGT, FPR1, FRA10AC1, FRAS1, FRAT1, FRG1, FRMD3, FRMD4A, FRMD4B, FRMD6, FRMPD4, FRRS1, FRS3, FRY, FRYL, FSAF1, FSCN2, FSD1L, FSD2, FSIP2, FST,
FSTL3, FTCD, FTCDNL1, FTO, FTSJ1, FTSJ3, FUBP1, FUCA1, FUCA2, FUNDC1, FUNDC2, FUT5, FUT8, FUZ, FXN, FXR1, FXR2, FXYD1, FXYD6, FXYD7, FYN, FYTTD1, FZD1, FZD5, FZD9,
FZR1, G2E3, G3BP1, G3BP2, G6PC1, G6PC3, G6PD, GAA, GAB1, GABARAP, GABBR1, GABBR2, GABPA, GABPB1, GABPB2, GABRA5, GABRE, GAD1, GADL1, GAK, GAL3ST1, GAL3ST4, GALK1, GALNS, GALNT11,
GALNT12, GALNT14, GALNT4, GALNT8, GALT, GANC, GAREM1, GAREM2, GARIN5A, GARNL3, GARS1, GAS2, GAS2L1, GAS7, GASK1B, GATA1, GATA2, GATA3, GATA4, GATA6, GATAD1, GATAD2A, GATAD2B, GATB, GATD3B,
GATM, GBA1, GBA2, GBX1, GBX2, GCA, GCC1, GCDH, GCGR, GCH1, GCHFR, GCLC, GCLM, GCNT1, GDA, GDE1, GDF11, GDF15, GDF5, GDF9, GDPD1, GDPD3, GDPD5, GDPGP1, GEM,
GEMIN2, GEMIN4, GEMIN6, GEN1, GET1, GFAP, GFER, GFI1, GFI1B, GFM1, GFOD1, GFOD2, GFRA2, GFUS, GFY, GGA1, GGA2, GGA3, GGACT, GGPS1, GGT6, GGT7, GH1, GH2, GHR,
GHRHR, GID4, GIGYF2, GIMAP2, GIMAP6, GINM1, GINS1, GINS2, GINS4, GIPC1, GIPC2, GIT1, GJC3, GK5, GLB1, GLB1L3, GLI1, GLI2, GLI3, GLIPR1, GLIPR1L1, GLIPR1L2, GLIS2, GLIS3, GLMP,
GLOD5, GLRA2, GLRA3, GLRX3, GLTP, GLTPD2, GLUD1, GMCL1, GMFB, GMIP, GMNN, GMPR, GMPS, GNA12, GNA14, GNAI1, GNAI2, GNAI3, GNAQ, GNAS, GNAT1, GNB1, GNB1L, GNB5, GNG8,
GNL3, GNPAT, GNPDA2, GNPNAT1, GNPTAB, GNS, GOLGA1, GOLGA2, GOLGA5, GOLGA6A, GOLIM4, GOLM2, GOLPH3, GOLT1A, GON4L, GON7, GOPC, GORASP1, GORASP2, GOSR1, GOT2, GPAA1, GPAM, GPANK1, GPAT4,
GPATCH11, GPATCH2L, GPATCH4, GPER1, GPI, GPKOW, GPLD1, GPM6A, GPN2, GPN3, GPNMB, GPR101, GPR107, GPR108, GPR137, GPR146, GPR156, GPR157, GPR158, GPR160, GPR161, GPR162, GPR17, GPR180, GPR21,
GPR3, GPR35, GPR37L1, GPR39, GPRC5A, GPRC5B, GPRIN1, GPSM3, GPT2, GPX8, GRAMD1A, GRAMD1B, GRAMD1C, GRAMD2B, GRAP2, GRB2, GRHL2, GRHPR, GRIA1, GRIA4, GRIFIN, GRIK4, GRIN2A, GRIN2B, GRIN2C,
GRIN3A, GRIN3B, GRIPAP1, GRK2, GRK5, GRK6, GRM2, GRM4, GRM8, GRN, GRPR, GRWD1, GSAP, GSDMB, GSE1, GSS, GSTA4, GSTCD, GSTK1, GSTM1, GSTM2, GSTM4, GSTO2, GSTP1, GSTZ1,
GTF2A1, GTF2B, GTF2E2, GTF2F1, GTF2H2C, GTF2I, GTF2IRD1, GTF3A, GTF3C1, GTPBP1, GTPBP10, GTPBP3, GTPBP4, GTPBP6, GTSE1, GUCA1A, GUCY1B1, GUF1, GUK1, GULP1, GVQW3, GXYLT1, GYG1, GYPB, GYS1,
GZF1, H1-10, H2AC11, H2AC21, H2AC25, H2AX, H2BC11, H2BC4, H3-3A, H3C1, H4C1, H6PD, HAAO, HACD1, HACE1, HACL2, HADHA, HADHB, HAGH, HAPLN1, HAPLN2, HAPSTR1, HARBI1, HAS3, HASPIN,
HAUS5, HAUS7, HAUS8, HAX1, HBEGF, HBP1, HBQ1, HBS1L, HCFC1R1, HCN1, HCN3, HCRTR1, HDAC10, HDAC11, HDAC4, HDAC5, HDAC6, HDAC7, HDAC9, HDDC2, HDDC3, HDGF, HDGFL2, HDGFL3, HDLBP,
HEATR5B, HEBP2, HECTD1, HECTD4, HECW1, HELQ, HEMK2, HERC5, HERC6, HES6, HEXB, HEXIM1, HEXIM2, HEYL, HGFAC, HGS, HHEX, HIBADH, HIBCH, HIC1, HID1, HIF1AN, HIF3A, HILPDA, HINFP,
HINT1, HINT2, HINT3, HIP1, HLA-DMA, HLCS, HM13, HMBS, HMCN1, HMG20A, HMG20B, HMGB1, HMGCR, HMGN1, HMGXB3, HMMR, HMOX1, HMOX2, HNRNPA0, HNRNPA1, HNRNPA3, HNRNPC, HNRNPDL, HNRNPH1, HNRNPL,
HNRNPLL, HNRNPU, HNRNPUL1, HNRNPUL2, HNRNPUL2-BSCL2, HOMER1, HOMER2, HOMER3, HOMEZ, HOOK2, HOPX, HOXA13, HOXA4, HOXA5, HOXA6, HOXB5, HOXC10, HOXC5, HOXD10, HP1BP3, HPCA, HPCAL1, HPS6, HPX, HR,
HRK, HROB, HS1BP3, HS3ST1, HS3ST2, HS3ST5, HSD11B1L, HSD17B1, HSD17B14, HSD17B4, HSD17B6, HSD3B7, HSDL1, HSF2, HSP90AB1, HSPA14, HSPA2, HSPA4L, HSPA8, HSPA9, HSPB9, HSPBP1, HTD2, HTR1A, HTR1E,
HTRA2, HUNK, HUS1, HUWE1, HVCN1, HYAL2, HYCC1, HYCC2, HYLS1, HYOU1, HYPK, IARS1, IBA57, ICA1L, ICAM2, ICAM3, ICAM5, IDE, IDH1, IDH3A, IDH3G, IDS, IDUA, IER2, IFFO1,
IFI35, IFI6, IFIH1, IFITM5, IFNAR1, IFNB1, IFNLR1, IFRD2, IFT140, IFT172, IFT22, IFT38, IFT46, IFT52, IFT70A, IFT74, IFT80, IFT81, IGBP1, IGDCC4, IGF1, IGF1R, IGF2BP2, IGF2BP3, IGF2R,
IGFBP3, IGFL4, IGFLR1, IGHV1-18, IGHV1-24, IGHV1-3, IGHV7-81, IGKV6-21, IGKV6D-21, IGKV6D-41, IGLV1-36, IGLV1-40, IGLV1-44, IGLV1-47, IGLV1-51, IGLV10-54, IGLV11-55, IGLV2-23, IGLV3-19, IGLV3-21, IGLV3-32, IGLV4-69, IGLV6-57, IGLV7-46, IGLV9-49,
IGSF11, IGSF9, IK, IKBKB, IKBKE, IKZF1, IKZF2, IKZF3, IL10RA, IL12A, IL12B, IL13RA2, IL17RB, IL17RD, IL17REL, IL18R1, IL19, IL1R1, IL1R2, IL1RAPL1, IL1RAPL2, IL20, IL23A, IL27RA, IL2RB,
IL34, IL4I1, IL5, IL6, IL6R, IL6ST, IL7R, ILF2, ILF3, ILK, IMMP2L, IMMT, IMP3, IMP4, IMPDH1, IMPDH2, IMPG1, INAVA, INF2, ING1, ING2, ING3, ING5, INHA, INHBA,
INIP, INKA1, INKA2, INO80B, INO80D, INPP4A, INPP4B, INPP5A, INPP5D, INPP5E, INPP5K, INSL6, INSR, INSYN2B, INTS1, INTS10, INTS11, INTS12, INTS13, INTS14, INTS15, INTS2, INTS3, INTS5, INTS7,
INTS8, INTS9, INTU, IP6K1, IPO13, IPO5, IPO9, IQANK1, IQCC, IQCM, IQGAP1, IQGAP2, IQSEC1, IRAK2, IRAK4, IREB2, IRF3, IRF5, IRF9, IRGQ, IRS1, IRS4, ISG20, ISG20L2, ISL1,
ISL2, ISLR2, ISM2, ISOC2, IST1, ISY1, ITFG1, ITGA1, ITGA10, ITGA2B, ITGA3, ITGA4, ITGA5, ITGA8, ITGA9, ITGAE, ITGB1BP1, ITGB2, ITGB3, ITGB3BP, ITGB4, ITGB5, ITGB7, ITIH4, ITIH5,
ITK, ITLN2, ITM2A, ITM2C, ITPK1, ITPR1, ITPRID2, ITPRIP, IVNS1ABP, IWS1, IZUMO4, JADE1, JAG1, JAG2, JAK2, JAM3, JAML, JARID2, JMJD4, JMJD6, JPH3, JPH4, JUN, JUP, KALRN,
KANK1, KANSL1, KANSL3, KANTR, KARS1, KASH5, KAT2A, KAT2B, KAT5, KAT7, KATNB1, KATNBL1, KATNIP, KAZALD1, KBTBD2, KBTBD3, KBTBD4, KCNA6, KCNAB2, KCNB1, KCNC3, KCND1, KCNH1, KCNH2, KCNH4,
KCNIP2, KCNIP3, KCNJ11, KCNJ15, KCNJ2, KCNJ6, KCNK1, KCNK7, KCNN4, KCNQ2, KCNQ4, KCNS3, KCNT1, KCP, KCTD1, KCTD11, KCTD13, KCTD14, KCTD15, KCTD16, KCTD18, KCTD19, KCTD3, KCTD6, KCTD8,
KCTD9, KDELR1, KDM1A, KDM2B, KDM3A, KDM3B, KDM5B, KDM5C, KDM8, KEAP1, KHDC1, KHDRBS1, KHDRBS3, KHK, KHNYN, KIAA0040, KIAA0319, KIAA0319L, KIAA0513, KIAA0586, KIAA1143, KIAA1191, KIAA1328, KIAA1671, KIAA1958,
KIAA2012, KICS2, KIF15, KIF18A, KIF1A, KIF1B, KIF20B, KIF22, KIF23, KIF27, KIF2A, KIF2C, KIF3A, KIF4A, KIF5C, KIF6, KIFAP3, KIFBP, KIFC1, KIFC2, KIFC3, KIN, KIRREL2, KIRREL3, KITLG,
KIZ, KLC2, KLC4, KLF13, KLF5, KLF6, KLHDC1, KLHDC3, KLHDC4, KLHDC8B, KLHDC9, KLHL13, KLHL2, KLHL22, KLHL23, KLHL26, KLHL27, KLHL3, KLHL32, KLHL35, KLHL5, KLHL6, KLHL8, KLK10, KLK2,
KLRG1, KMO, KMT2B, KMT2D, KMT2E, KMT5C, KNCN, KPNA6, KPNB1, KPTN, KRABD2, KRCC1, KRR1, KRT7, KRT8, KRTAP5-5, KRTCAP2, KRTDAP, KSR1, KTN1, KXD1, KYAT3, KYNU, L2HGDH, L3MBTL1,
LACTB, LAGE3, LAMA3, LAMA4, LAMB2, LAMC3, LAMTOR2, LAMTOR4, LARGE1, LARP1, LARP6, LARP7, LARS1, LARS2, LASP1, LATS2, LBH, LBX2, LCAT, LCE3A, LCN10, LCN15, LCN2, LCN6, LCN8,
LCOR, LCORL, LCP2, LDB1, LDHA, LDLRAP1, LEF1, LEFTY1, LENEP, LENG8, LEO1, LEPR, LEPROT, LETM2, LETMD1, LGALS3BP, LGI4, LGR6, LHB, LHFPL1, LHPP, LHX8, LIAS, LIAT1, LIG4,
LIM2, LIMA1, LIMCH1, LIMD1, LIMK2, LIMS1, LIMS2, LIN28B, LIN54, LIN7B, LINC02898, LINGO1, LINS1, LIPE, LIPT2, LIX1, LLGL2, LMBRD1, LMF1, LMF2, LMNA, LMO1, LMO7DN, LMTK1, LMTK2,
LNPEP, LNX1, LOC100505841, LOC102723971, LOC114841037, LOC441493, LOC730098, LONP1, LOX, LOXHD1, LPAR1, LPCAT1, LPCAT3, LPCAT4, LPGAT1, LPIN2, LPIN3, LRAT, LRATD1, LRCH1, LRCH3, LRFN2, LRIF1, LRIG1, LRIG2,
LRP1, LRP10, LRP2, LRP3, LRP4, LRP6, LRP8, LRPAP1, LRPPRC, LRRC1, LRRC15, LRRC20, LRRC27, LRRC28, LRRC34, LRRC36, LRRC37A3, LRRC37B, LRRC45, LRRC46, LRRC49, LRRC4C, LRRC59, LRRC71, LRRC8C,
LRRC9, LRRD1, LRRFIP2, LRRIQ1, LRRIQ3, LRRK1, LRRN3, LRRTM3, LRWD1, LSM1, LSM10, LSM11, LSM14A, LSM2, LSM4, LSM5, LSM6, LSM7, LSM8, LSMEM1, LSP1, LSR, LSS, LST1, LTA4H,
LTAP1, LTB4R2, LTBP1, LTBP2, LTBP3, LTBP4, LTF, LTV1, LUC7L2, LXN, LY6E, LY6G5C, LY9, LYAR, LYPD6, LYPLA1, LYPLAL1, LYRM1, LYRM9, LYSMD3, LZIC, LZTR1, LZTS2, M6PR, MACC1,
MAD1L1, MADCAM1, MADD, MAF, MAFA, MAFB, MAFG, MAGEA12, MAGEB1, MAGEB2, MAGED2, MAGI1, MAGI2, MAGIX, MAGT1, MAIP1, MAJIN, MALL, MAML2, MAMSTR, MAN1B1, MAN2A1, MAN2A2, MAN2B1, MAN2C1,
MANEAL, MAP1LC3B, MAP2, MAP2K1, MAP2K2, MAP2K7, MAP3K1, MAP3K10, MAP3K12, MAP3K13, MAP3K14, MAP3K19, MAP3K20, MAP3K5, MAP3K6, MAP3K8, MAP4K1, MAP4K2, MAP4K3, MAP4K4, MAP4K5, MAP6D1, MAP7D1, MAPK11, MAPK14,
MAPK1IP1L, MAPK7, MAPKAP1, MAPKAPK3, MAPKBP1, MAPRE2, MAPT, MARCHF10, MARCHF2, MARCHF4, MARCHF6, MARCHF7, MARCHF8, MARCHF9, MARF1, MARK2, MARS1, MARS2, MARVELD2, MASP1, MAST1, MASTL, MAT1A, MAT2A, MAT2B,
MATCAP1, MATCAP2, MATN1, MATR3, MAX, MAZ, MB, MBD1, MBD2, MBD5, MBD6, MBLAC2, MBNL3, MBOAT7, MBP, MBTD1, MBTPS1, MBTPS2, MC3R, MC5R, MCAM, MCC, MCCC1, MCF2L, MCFD2,
MCL1, MCM10, MCM3, MCM3AP, MCM5, MCM6, MCMBP, MCOLN1, MCRS1, MCTP1, MCTP2, MDGA1, MDM2, MDN1, MDP1, MEA1, MEAF6, MECOM, MECP2, MED11, MED12L, MED13, MED13L, MED14, MED18,
MED20, MED23, MED24, MED28, MED4, MEF2A, MEF2B, MEF2C, MEF2D, MEGF10, MEGF8, MEIG1, MEIS1, MEIS2, MELTF, MEMO1, MEPCE, MERTK, MEST, MET, METAP1, METTL15, METTL16, METTL17, METTL21A,
METTL22, METTL25, METTL25B, METTL2A, METTL2B, METTL4, METTL5, METTL8, METTL9, MEX3C, MFAP1, MFAP3, MFGE8, MFRP, MFSD12, MFSD2A, MFSD8, MGA, MGAT1, MGAT4B, MGAT5, MGAT5B, MGLL, MGRN1, MGST2,
MIA2, MIB1, MIB2, MICAL2, MICAL3, MICALL1, MICALL2, MICB, MICU3, MIDN, MIEN1, MIF, MIF4GD, MINDY1, MINK1, MIPEP, MIS18A, MIS18BP1, MISO1, MISP3, MITD1, MIX23, MKNK1, MKNK2, MKRN2,
MKS1, MLEC, MLF2, MLH1, MLH3, MLLT1, MLLT10, MLLT11, MLLT3, MLST8, MLX, MLXIP, MLXIPL, MMACHC, MMADHC, MMP10, MMP11, MMP14, MMP16, MMP17, MMP9, MMRN1, MMS19, MND1, MNMIP1,
MNT, MOB1B, MOB3A, MOB3B, MOB4, MOCS2, MOGAT2, MOGS, MOK, MON1A, MORC1, MORC3, MORF4L1, MORF4L2, MORN1, MORN5, MOV10, MOV10L1, MPG, MPHOSPH10, MPHOSPH8, MPI, MPIG6B, MPLKIP, MPND,
MPP2, MPST, MPZ, MPZL1, MPZL2, MRAS, MREG, MRFAP1, MRGPRX4, MRM1, MRNIP, MRO, MROH1, MROH5, MROH6, MROH7, MRPL1, MRPL11, MRPL12, MRPL13, MRPL14, MRPL16, MRPL17, MRPL20, MRPL22,
MRPL24, MRPL30, MRPL32, MRPL33, MRPL34, MRPL36, MRPL38, MRPL39, MRPL43, MRPL44, MRPL45, MRPL46, MRPL48, MRPL49, MRPL54, MRPL57, MRPL58, MRPL9, MRPS11, MRPS12, MRPS17, MRPS18B, MRPS18C, MRPS2, MRPS23

Transcription factor: ZBTB2 (zinc finger and BTB domain containing 2)
